Organism: Candida tropicalis MYA-3404
Source: Gene Ontology annotations
Aspect: biological process
Evidence codes: IEA electronic annotation

Genes annotated directly (1):
- SPO72 (Spo72p): acts upstream of or within, IEA

GO term: autophagy of peroxisome
The process in which peroxisomes are delivered to a type of vacuole and degraded in response to changing nutrient conditions.
Identifier: GO:0030242
Parent terms: is a autophagy
